Organism: Homo sapiens
Source: DisGeNET, all sources
Class: Disease or Syndrome

Score 0.3 or more (7):
TOR1A, GLRA1, GNAL, ALDH5A1, PRKRA, KMT2B, THAP1

Score below 0.1, mostly text-mined (3):
GCH1, PRKN, NMU

Disease: Dystonia, Secondary
UMLS: C0752205
